synaptic vesicle clustering (GO:0097091)
Homo sapiens, miEAA, GO Annotations indirect mature

microRNAs (33):
- hsa-miR-1-3p
- hsa-miR-1238-3p
- hsa-miR-124-3p
- hsa-miR-1244
- hsa-miR-1251-3p
- hsa-miR-138-5p
- hsa-miR-145-5p
- hsa-miR-153-5p
- hsa-miR-155-5p
- hsa-miR-17-5p
- hsa-miR-194-5p
- hsa-miR-199a-5p
- hsa-miR-204-5p
- hsa-miR-208a-5p
- hsa-miR-208b-5p
- hsa-miR-216b-3p
- hsa-miR-218-5p
- hsa-miR-27b-5p
- hsa-miR-30a-5p
- hsa-miR-31-3p
- hsa-miR-3158-3p
- hsa-miR-338-3p
- hsa-miR-411-5p
- hsa-miR-412-3p
- hsa-miR-4446-3p
- hsa-miR-4705
- hsa-miR-506-3p
- hsa-miR-5088-5p
- hsa-miR-587
- hsa-miR-603
- hsa-miR-615-3p
- hsa-miR-670-3p
- hsa-miR-8485
